# rectum cancer

Organism: Rattus norvegicus
Source: Alliance of Genome Resources disease annotations
Evidence codes: IEA electronic annotation

A colorectal cancer that is located in the rectum.

Associated genes (12):
- Mapk14 (mitogen activated protein kinase 14): implicated via orthology, IEA based on MAPK14 (Hsa)
- Map3k1 (mitogen-activated protein kinase kinase kinase 1): implicated via orthology, IEA based on MAP3K1 (Hsa)
- Nbn (nibrin): implicated via orthology, IEA based on NBN (Hsa)
- Xrcc5 (X-ray repair cross complementing 5): implicated via orthology, IEA based on XRCC5 (Hsa)
- Il6 (interleukin 6): implicated via orthology, IEA based on IL6 (Hsa)
- Ccng2 (cyclin G2): marker via orthology, IEA based on CCNG2 (Hsa)
- Cyp24a1 (cytochrome P450, family 24, subfamily a, polypeptide 1): implicated via orthology, IEA based on CYP24A1 (Hsa)
- Gpx3 (glutathione peroxidase 3): implicated via orthology, IEA based on GPX3 (Hsa)
- Chd4 (chromodomain helicase DNA binding protein 4): implicated via orthology, IEA based on CHD4 (Hsa)
- Mir20a (microRNA 20a): marker via orthology, IEA based on MIR20A (Hsa)
- Mre11 (MRE11 double strand break repair nuclease): implicated via orthology, IEA based on MRE11 (Hsa)
- Cxcr4 (C-X-C motif chemokine receptor 4): marker via orthology, IEA based on CXCR4 (Hsa)

Further genes annotated to more specific terms (6):
- Slc7a5 (solute carrier family 7 member 5)
- Eef2 (eukaryotic translation elongation factor 2)
- Stat4 (signal transducer and activator of transcription 4)
- Stat3 (signal transducer and activator of transcription 3)
- Stat6 (signal transducer and activator of transcription 6)
- Kdm6a (lysine demethylase 6A)

Identifier: DOID:1993
Synonyms: cancer of rectum; carcinoma of rectum; carcinoma of the rectum; malignant neoplasm of rectum; malignant rectal tumor; malignant rectum tumor
Parent terms: is a colorectal cancer
Child terms with annotated genes: Rectum Carcinoma (6)
